Hypersomnia
Homo sapiens, Enrichr library DisGeNET

Set type: genes associated with a disease
Resource: https://www.disgenet.org

Genes (25):
- BDNF (brain derived neurotrophic factor)
- CHKB (choline kinase beta)
- COMT (catechol-O-methyltransferase)
- CPT1B (carnitine palmitoyltransferase 1B)
- CSF2 (colony stimulating factor 2)
- CYP2D6 (cytochrome P450 family 2 subfamily D member 6 (gene/pseudogene))
- DUOX2 (dual oxidase 2)
- DUOXA2 (dual oxidase maturation factor 2)
- FOXE1 (forkhead box E1)
- HCRT (hypocretin neuropeptide precursor)
- HLA-DRB1 (major histocompatibility complex, class II, DR beta 1)
- IYD (iodotyrosine deiodinase)
- LAMC2 (laminin subunit gamma 2)
- NCKAP5 (NCK associated protein 5)
- NKX2-1 (NK2 homeobox 1)
- NKX2-5 (NK2 homeobox 5)
- NPAS2 (neuronal PAS domain protein 2)
- PAX8 (paired box 8)
- PER2 (period circadian regulator 2)
- PRNP (prion protein (Kanno blood group))
- SLC26A4 (solute carrier family 26 member 4)
- SLC5A5 (solute carrier family 5 member 5)
- TG (thyroglobulin)
- TPO (thyroid peroxidase)
- TSHR (thyroid stimulating hormone receptor)
